# WAY-382534

Organism: Homo sapiens
Source: Probes & Drugs

Targets (4):
- LMNA (lamin A/C): biochemical pActivity 6.0
- MAPT (microtubule associated protein tau): biochemical pActivity 4.45
- ALDH1A1 (aldehyde dehydrogenase 1 family member A1): biochemical pActivity 4.4
- RORC (RAR related orphan receptor C): biochemical pActivity 4.78
